Organism: Homo sapiens
Source: Rat Genome Database disease ontology annotations
Evidence codes: EXP inferred from experiment; IAGP association of genotype and phenotype

Genes annotated directly (1):
- LMX1A (LIM homeobox transcription factor 1 alpha): EXP from CTD; IAGP from ClinVar; IAGP from OMIM; 1 more

Disease: autosomal dominant nonsyndromic deafness 7
An autosomal dominant nonsyndromic deafness that is characterized by progressive high-tone hearing loss and has material basis in variation in the chromosome region 1q21-q23.
Identifier: DOID:0110591
Synonyms: autosomal dominant deafness 7; AUTOSOMAL DOMINANT NONSYNDROMIC HEARING LOSS 7; DFNA7; LMX1A-RELATED CONDITION; LMX1A-RELATED DISORDERS
Parent terms: is a autosomal dominant nonsyndromic deafness
